Transcription factor: GBX2 (gastrulation brain homeobox 2)
Species: Homo sapiens
Database: DoRothEA, low-confidence levels D and E
Confidence scale: A (highest, curated) to E (lowest, predicted from motifs or co-expression)

Confidence E, positive mode of regulation (416):
COL10A1, PCDH15, THSD7A, SCIMP, TAL1, PLN, OSCP1, MYO3B, MED12L, ZFHX3, ERMAP, CPQ, PKM, HTR3B, GREB1, EDARADD, TARS2, PRSS3, ELP1, PSAT1, MLKL, SOX3, GZMK, CHRD, GABRA4,
CALCRL, UNC13B, AIMP1, NKAIN1, USP11, SLC7A9, NOAZFP, MCTS1, FTO, OR6M1, TNRC6C, CLCN5, H1-2, TAAR2, VENTX, AVPR1A, HEY2, MYH3, ZNF343, PDE4C, PRP4K, NR1I3, BCAS3, H3C13, CHRM5,
NPAS2, MEOX1, FAM177B, GDA, MAP7, TMEM39B, STK35, SEC14L1, YME1L1, IQSEC1, DDB1, RWDD2A, TTLL2, BET1, MGA, CYP4X1, LIMK2, KL, CDK14, PTPRR, SLCO4A1, PIAS4, SEC16B, NFXL1, BTBD3,
HEG1, MYOM3, BLTP1, CDHR1, SLC22A1, C9orf50, VPS45, ARL4A, GAL3ST1, CA14, EDRF1, LRRC10B, TYRO3, DIO2, KDM6A, CAV1, RUFY3, CCND1, PRELID3A, FAM174C, ZNF608, DNMT3B, TLE4, HOOK1, MOBP,
MUC15, GORASP2, IVD, LRRC23, NUDCD1, PPP1R12A, MTDH, ATP9B, RECK, PTPN12, ALLC, CLDN2, CAV2, VWC2, HSPA9, WDR27, CPNE1, ZNF705G, NUP214, RSAD2, PILRB, AMMECR1, HDAC9, RABGAP1L, SYT16,
WDR35, GM2A, FBXL7, CEP350, FAM186B, GRAMD2B, ARID2, ABHD16B, SLC35F4, TBC1D10A, TRIQK, ZAR1L, SMAD6, PKHD1, CRX, TOE1, TNIP3, LANCL2, FOSL2, TAS2R3, KCNT2, ZNF652, CEMP1, HECTD4, NCAPD2,
TXNRD1, BLK, PTDSS1, RRM1, STON2, PLXNB1, LIX1, CFAP91, APBA2, ZNF705EP, PTPRA, ALOX12, GPBP1, HTRA4, SLC25A19, CNGB3, MPLKIP, BLOC1S5, UTY, CNGA3, OR1D2, C1QTNF3, PDGFRA, ZNF559, SH3TC2,
ACAD10, USP4, ALDH3B2, TCF4, GAPDHS, GSTK1, FBXO9, FLT3, CYB5B, NAPG, LRCH3, FOXRED2, KRT25, OR13A1, SALL4, CCDC80, MAPK8, CDSN, HDDC3, NID2, AKAP9, CYP3A43, PPP6R3, FRMPD3, OR7A17,
REX1BD, MSANTD4, C18orf32, SLC7A13, PRR13, EYA2, ZFP64, SLC12A8, QTRT2, OR2H1, TRAF2, WIPF2, ATL3, FER, GALNT16, HOXD4, PLEKHA5, CYB5A, RAB4B, MRRF, TBC1D31, MITF, MED23, MRPS15, ENY2,
MIDEAS, MLLT6, RWDD2B, TRPM1, GRK6, ADCY7, TPBG, VDAC2, SND1, TRAF3IP2, KLHL14, SBNO1, VPS54, TGM7, RAB3GAP1, RSPH3, ADGRL2, ENOX1, RCOR1, C11orf58, OR4C6, PCBP2, TIAM2, ZFHX2, RPL23,
ZNF177, PRDM10, PDCL, AKR1B1, RNF216, GSC, TTLL12, PC, PARP11, ZNF705A, RHO, ANAPC5, TMEM45B, MEST, KRTAP22-1, ZNF853, SORT1, OR9Q2, CEP95, COLQ, C22orf23, GABRG1, STIL, NEB, MAGEE1,
SDR9C7, REG1B, GIP, GLS2, SLC46A3, PLEKHG5, DPP10, DPP8, MORC4, TOMM70, KIF5B, PRDM12, MYCBP, MUTYH, STK10, SRP54, ZNF382, SLC18A1, PRSS56, CCR5, SEC23IP, KCNJ13, NEDD4L, STK32C, ARFGEF3,
STAMBP, NFATC4, MGST1, SYNE1, BRINP2, OAZ3, H2BC5, TMEM69, ZG16, VWA3A, SCN4B, LINC03040, ZNF142, USP9Y, SYK, SATL1, C1orf122, AMOT, VPS39, C1orf87, TIGD2, LMO2, ATP6V0A4, L3MBTL4, KRT8,
ANAPC15, FAS, PROS1, DEFB132, TMEM219, DPH1, ACSF3, PSME3, DLG2, HEPH, LCA5L, ARID4B, GRAP2, MID2, MAP1S, ZNF556, IRF4, LRRC4B, NKAIN4, HMOX2, PBRM1, RAB27A, OR10X1, GOLM1, HEPACAM,
PIK3C2A, P2RX6, PSAPL1, NTRK2, TESK2, HAND2, IL19, AMBRA1, ERC2, GNG8, SEL1L, RGS8, SMR3B, RIMS1, TLCD4, ZSCAN26, ARHGAP22, SMR3A, HAPLN1, OSTF1, ZMPSTE24, SMTNL2, DEPDC1B, KCNA1, SALL3,
CSN2, TEX101, UPF1, MIGA2, SHROOM3, FAM120A, IL6, HMSD, GJD4, ZACN, TMEM256, SUGCT, PPP4R1, ANXA10, DDX3Y, CNMD, CFAP65, NMRK1, OSBPL11, SLC17A1, FBLIM1, MRPL51, ARHGEF18, DEXI, OR5M9,
KRT80, ALDH1A2, ALDH1A3, OR5B12, TMEM91, RGMB, DNTTIP2, NTS, TRIM77, KCTD6, CDKL2, PCYT1B, GLIS3, RMDN2, CALM1, TGM1
